Disease: nephrotic syndrome type 10
Species: Rattus norvegicus
Database: Rat Genome Database disease ontology annotations
Description: A familial nephrotic syndrome characterized by early childhood onset that has material basis in homozygous or compound heterozygous mutation in the EMP2 gene on chromosome 16p13.
Identifier: DOID:0080386
Synonyms: NPHS10
Parent terms: is a autosomal recessive disease; is a familial nephrotic syndrome
Evidence codes: ISO sequence orthology

Genes annotated directly (1):
- Emp2 (epithelial membrane protein 2): ISO from OMIM; ISO from ClinVar PMID:24814193
